Gene list: Amebiasis
Species: Homo sapiens
Database: Enrichr library MAGMA Drugs and Diseases
Set type: genes mapped to variants associated with a trait
Resource: https://github.com/nybell/drugsets/tree/main/DATA/GENESETS

Genes (12):
- CYP2C9 (cytochrome P450 family 2 subfamily C member 9)
- CYP1A2 (cytochrome P450 family 1 subfamily A member 2)
- CYP2C19 (cytochrome P450 family 2 subfamily C member 19)
- CYP2D6 (cytochrome P450 family 2 subfamily D member 6 (gene/pseudogene))
- EHMT2 (euchromatic histone lysine methyltransferase 2)
- ASS1 (argininosuccinate synthase 1)
- ACKR1 (atypical chemokine receptor 1 (Duffy blood group))
- TLR7 (toll like receptor 7)
- MRGPRX1 (MAS related GPR family member X1)
- CYP3A4 (cytochrome P450 family 3 subfamily A member 4)
- TLR9 (toll like receptor 9)
- G6PD (glucose-6-phosphate dehydrogenase)
